thalamus mantle layer
Mus musculus, Alliance of Genome Resources curated wild-type expression

Identifier: EMAPA:17541
Parent terms: part of thalamus
Aspect: anatomical structure

Genes expressed here (298):
- 4921524J17Rik: (TS20, RNA in situ) PMID:20436479; (TS24, RNA in situ) PMID:20436479; 1 more
- 6430548M08Rik: (TS22, RNA in situ) PMID:20436479; (TS24, RNA in situ) PMID:20436479; 1 more
- 9530091C08Rik: (TS23, RNA in situ) PMID:21267068
- A830039N20Rik: (TS23, RNA in situ) PMID:21267068
- Ache: (TS23, RNA in situ) PMID:21267068
- Acvr1: (TS22, RNA in situ) PMID:20436479; (TS24, RNA in situ) PMID:20436479; 1 more
- Adamts2: (TS24, RNA in situ) PMID:20436479; (TS20, RNA in situ) PMID:20436479; 1 more
- Adcyap1: (TS22, RNA in situ) PMID:20436479; (TS24, RNA in situ) PMID:20436479; 1 more
- Adgrv1: (TS24, RNA in situ) PMID:20436479; (TS20, RNA in situ) PMID:20436479; 1 more
- Amigo2: (TS23, RNA in situ) PMID:21267068
- Apbb2: (TS23, RNA in situ) PMID:21267068
- Arl4a: (TS23, RNA in situ) PMID:21267068
- Arx: (TS22, RNA in situ) PMID:20436479; (TS20, RNA in situ) PMID:20436479; 1 more
- Ascl1: (TS21, RNA in situ) PMID:10101124
- Atp1b1: (TS23, RNA in situ) PMID:21267068
- Avp (arginine vasopressin): (TS24, RNA in situ) PMID:20436479; (TS22, RNA in situ) PMID:20436479; 1 more
- Axin1 (axin 1): (TS20, RNA in situ) PMID:20436479; (TS22, RNA in situ) PMID:20436479; 1 more
- Bcar3: (TS23, RNA in situ) PMID:21267068
- Bcor (BCL6 interacting corepressor): (TS20, RNA in situ) PMID:20436479; (TS22, RNA in situ) PMID:20436479; 1 more
- Bhlhb9: (TS20, RNA in situ) PMID:20436479; (TS22, RNA in situ) PMID:20436479; 1 more
- Bmp4 (bone morphogenetic protein 4): (TS24, RNA in situ) PMID:20436479; (TS20, RNA in situ) PMID:20436479; 1 more
- Bmper: (TS20, RNA in situ) PMID:20436479; (TS22, RNA in situ) PMID:20436479; 1 more
- C230071H18Rik: (TS23, RNA in situ) PMID:21267068
- Cables1: (TS23, RNA in situ) PMID:21267068
- Cacna1e: (TS23, RNA in situ) PMID:21267068
- Calb1: (TS23, RNA in situ) PMID:21267068
- Camk2a: (TS23, RNA in situ) PMID:21267068
- Capn7: (TS20, RNA in situ) PMID:20436479; (TS24, RNA in situ) PMID:20436479; 1 more
- Ccnd1: (TS22, RNA in situ) PMID:20436479; (TS20, RNA in situ) PMID:20436479; 1 more
- Ccnd2: (TS22, RNA in situ) PMID:20436479; (TS24, RNA in situ) PMID:20436479; 1 more
- Cd47: (TS23, RNA in situ) PMID:21267068
- Cdh8: (TS20, RNA in situ) PMID:9022055
- Cdk14: (TS23, RNA in situ) PMID:21267068
- Cds1: (TS23, RNA in situ) PMID:21267068
- Cemip2 (cell migration inducing hyaluronidase 2): (TS20, RNA in situ) PMID:20436479; (TS24, RNA in situ) PMID:20436479; 1 more
- Chst2: (TS23, RNA in situ) PMID:21267068
- Clca3a2: (TS23, RNA in situ) PMID:21267068
- Cntfr (ciliary neurotrophic factor receptor): (TS24, RNA in situ) PMID:20436479; (TS20, RNA in situ) PMID:20436479; 1 more
- Cntn2: (TS23, RNA in situ) PMID:21267068
- Cobl: (TS23, RNA in situ) PMID:21267068
- Col22a1: (TS20, RNA in situ) PMID:20436479; (TS24, RNA in situ) PMID:20436479; 1 more
- Cotl1: (TS23, RNA in situ) PMID:21267068
- Crym: (TS24, RNA in situ) PMID:20436479; (TS20, RNA in situ) PMID:20436479; 1 more
- Ctnnb1 (catenin beta 1): (TS22, RNA in situ) PMID:20436479; (TS24, RNA in situ) PMID:20436479; 1 more
- Cyria: (TS23, RNA in situ) PMID:21267068
- D130079A08Rik: (TS23, RNA in situ) PMID:21267068
- Dach1: (TS20, RNA in situ) PMID:11025202
- Dbx1: (TS22, RNA in situ) PMID:20436479; (TS24, RNA in situ) PMID:20436479; 1 more
- Dcx: (TS24, RNA in situ) PMID:20436479; (TS22, RNA in situ) PMID:20436479; 1 more
- Dkk3: (TS20, RNA in situ) PMID:20436479; (TS24, RNA in situ) PMID:20436479; 1 more
- Dlk1: (TS24, RNA in situ) PMID:20436479; (TS20, RNA in situ) PMID:20436479; 1 more
- Dlx1: (TS20, RNA in situ) PMID:20436479; (TS22, RNA in situ) PMID:20436479; 1 more
- Dlx2: (TS24, RNA in situ) PMID:20436479; (TS22, RNA in situ) PMID:20436479; 1 more
- Dlx5: (TS22, RNA in situ) PMID:20436479; (TS24, RNA in situ) PMID:20436479; 1 more
- Dlx6os1: (TS20, RNA in situ) PMID:20436479; (TS22, RNA in situ) PMID:20436479; 1 more
- Dmbx1 (diencephalon/mesencephalon homeobox 1): (TS24, RNA in situ) PMID:20436479; (TS22, RNA in situ) PMID:20436479; 1 more
- Drd2: (TS20, RNA in situ) PMID:21192082
- Dubr: (TS23, RNA in situ) PMID:21267068
- Dusp4: (TS22, RNA in situ) PMID:20436479; (TS24, RNA in situ) PMID:20436479; 1 more
- Ebf1: (TS21, RNA in situ) PMID:12421703
- Ebf3: (TS24, RNA in situ) PMID:20436479; (TS20, RNA in situ) PMID:20436479; 1 more
- Efnb1: (TS20, RNA in situ) PMID:20436479; (TS22, RNA in situ) PMID:20436479; 1 more
- Elmo1: (TS23, RNA in situ) PMID:21267068
- Emx2: (TS22, RNA in situ) PMID:20436479; (TS20, RNA in situ) PMID:20436479; 1 more
- Entrep2: (TS23, RNA in situ) PMID:21267068
- Epcip: (TS23, RNA in situ) PMID:21267068
- Epdr1: (TS20, RNA in situ) PMID:20436479; (TS24, RNA in situ) PMID:20436479; 1 more
- Epha3 (Eph receptor A3): (TS23, RNA in situ) PMID:21267068; (TS22, RNA in situ) PMID:20436479; 2 more
- Epha4: (TS20, RNA in situ) PMID:31872525
- Epha5 (Eph receptor A5): (TS24, RNA in situ) PMID:20436479; (TS20, RNA in situ) PMID:20436479; 1 more
- Epha8: (TS23, RNA in situ) PMID:21267068; (TS20, RNA in situ) PMID:20436479; 2 more
- Ephb2 (Eph receptor B2): (TS20, RNA in situ) PMID:20436479; (TS24, RNA in situ) PMID:20436479; 1 more
- Ephb6: (TS23, RNA in situ) PMID:21267068
- Erbb2: (TS20, RNA in situ) PMID:20436479; (TS22, RNA in situ) PMID:20436479; 1 more
- Extl3: (TS23, RNA in situ) PMID:21267068
- F2r: (TS22, RNA in situ) PMID:20436479; (TS20, RNA in situ) PMID:20436479; 1 more
- Fam107a: (TS22, RNA in situ) PMID:20436479; (TS24, RNA in situ) PMID:20436479; 1 more
- Fem1b: (TS22, RNA in situ) PMID:20436479; (TS20, RNA in situ) PMID:20436479; 1 more
- Fezf2: (TS20, RNA in situ) PMID:20436479; (TS24, RNA in situ) PMID:20436479; 1 more
- Fgf15: (TS20, RNA in situ) PMID:20436479; (TS22, RNA in situ) PMID:20436479; 1 more
- Fgf8 (fibroblast growth factor 8): (TS23, RNA in situ) PMID:21267068
- Fgfr1: (TS22, RNA in situ) PMID:20436479; (TS24, RNA in situ) PMID:20436479; 1 more
- Fhod3: (TS23, RNA in situ) PMID:21267068
- Fibcd1 (fibrinogen C domain containing 1): (TS23, RNA in situ) PMID:21267068
- Fkbp1a: (TS23, RNA in situ) PMID:21267068
- Foxb1: (TS24, RNA in situ) PMID:20436479; (TS20, RNA in situ) PMID:20436479; 1 more
- Foxd1: (TS21, RNA in situ) PMID:7815060; (TS22, RNA in situ) PMID:20436479; 3 more
- Foxg1: (TS20, RNA in situ) PMID:20436479; (TS22, RNA in situ) PMID:20436479; 1 more
- Foxk1: (TS23, RNA in situ) PMID:21267068
- Foxp2: (TS20, RNA in situ) PMID:31872525
- Fst: (TS20, RNA in situ) PMID:20436479; (TS22, RNA in situ) PMID:20436479; 1 more
- Fzd3: (TS24, RNA in situ) PMID:20436479; (TS20, RNA in situ) PMID:20436479; 1 more
- G2e3: (TS24, RNA in situ) PMID:20436479; (TS22, RNA in situ) PMID:20436479; 1 more
- Gad1: (TS24, RNA in situ) PMID:20436479; (TS20, RNA in situ) PMID:20436479; 1 more
- Gad2: (TS22, RNA in situ) PMID:20436479; (TS24, RNA in situ) PMID:20436479; 1 more
- Galntl6: (TS23, RNA in situ) PMID:21267068
- Gas7: (TS20, RNA in situ) PMID:31872525
- Gba2: (TS23, RNA in situ) PMID:21267068
- Gbx2: (TS20, knock-in reporter) PMID:28219675
- Gdf10: (TS24, RNA in situ) PMID:20436479; (TS22, RNA in situ) PMID:20436479; 1 more
- Gfra1: (TS24, RNA in situ) PMID:20436479; (TS20, RNA in situ) PMID:20436479; 1 more
- Gli3: (TS24, RNA in situ) PMID:20436479; (TS22, RNA in situ) PMID:20436479; 1 more
- Gnao1: (TS22, RNA in situ) PMID:20436479; (TS24, RNA in situ) PMID:20436479; 1 more
- Gpm6b: (TS20, RNA in situ) PMID:20436479; (TS24, RNA in situ) PMID:20436479; 1 more
- Gpr151 (G protein-coupled receptor 151): (TS23, RNA in situ) PMID:21267068
- Gpr50: (TS24, RNA in situ) PMID:20436479; (TS20, RNA in situ) PMID:20436479; 1 more
- Grb14: (TS23, RNA in situ) PMID:21267068
- Gsc (goosecoid homeobox): (TS20, RNA in situ) PMID:20436479; (TS24, RNA in situ) PMID:20436479; 1 more
- Gsx2: (TS24, RNA in situ) PMID:20436479; (TS20, RNA in situ) PMID:20436479; 1 more
- H2ac25: (TS22, RNA in situ) PMID:20436479; (TS24, RNA in situ) PMID:20436479; 1 more
- Hes5: (TS20, RNA in situ) PMID:20436479; (TS22, RNA in situ) PMID:20436479; 1 more
- Hmgb2: (TS22, RNA in situ) PMID:20436479; (TS24, RNA in situ) PMID:20436479; 1 more
- Hs3st4: (TS23, RNA in situ) PMID:21267068
- Hs6st2: (TS23, RNA in situ) PMID:21267068
- Id4: (TS24, RNA in situ) PMID:20436479; (TS20, RNA in situ) PMID:20436479; 3 more
- Igdcc3: (TS24, RNA in situ) PMID:20436479; (TS20, RNA in situ) PMID:20436479; 1 more
- Igf2: (TS24, RNA in situ) PMID:20436479; (TS22, RNA in situ) PMID:20436479; 1 more
- Igf2bp1: (TS22, RNA in situ) PMID:20436479; (TS20, RNA in situ) PMID:20436479; 1 more
- Igfbp2: (TS20, RNA in situ) PMID:20436479; (TS24, RNA in situ) PMID:20436479; 1 more
- Igfbp5: (TS20, RNA in situ) PMID:20436479; (TS22, RNA in situ) PMID:20436479; 1 more
- Igsf1: (TS24, RNA in situ) PMID:20436479; (TS22, RNA in situ) PMID:20436479; 1 more
- Igsf21: (TS23, RNA in situ) PMID:21267068
- Il1rap: (TS24, RNA in situ) PMID:20436479; (TS20, RNA in situ) PMID:20436479; 1 more
- Insm1: (TS20, RNA in situ) PMID:20436479; (TS22, RNA in situ) PMID:20436479; 1 more
- Ints5: (TS24, RNA in situ) PMID:20436479; (TS20, RNA in situ) PMID:20436479; 1 more
- Irs4: (TS20, RNA in situ) PMID:20436479
- Irx5: (TS22, RNA in situ) PMID:20436479; (TS24, RNA in situ) PMID:20436479; 1 more
- Isl1: (TS24, RNA in situ) PMID:20436479; (TS20, RNA in situ) PMID:20436479; 1 more
- Islr2: (TS24, RNA in situ) PMID:20436479; (TS22, RNA in situ) PMID:20436479; 1 more
- Kcna2: (TS22, RNA in situ) PMID:20436479; (TS24, RNA in situ) PMID:20436479; 1 more
- Kcnj12: (TS23, RNA in situ) PMID:21267068
- Kctd6: (TS23, RNA in situ) PMID:21267068
- Kitl: (TS20, RNA in situ) PMID:31872525; (TS23, RNA in situ) PMID:21267068
- Klf6: (TS23, RNA in situ) PMID:21267068
- Lbhd2: (TS22, RNA in situ) PMID:20436479; (TS24, RNA in situ) PMID:20436479; 1 more
- Lcor: (TS20, RNA in situ) PMID:20436479; (TS24, RNA in situ) PMID:20436479; 1 more
- Lef1: (TS20, RNA in situ) PMID:20436479; (TS22, RNA in situ) PMID:20436479; 1 more
- Lgi2: (TS23, RNA in situ) PMID:21267068
- Lhx1: (TS24, RNA in situ) PMID:20436479; (TS22, RNA in situ) PMID:20436479; 1 more
- Lhx1os: (TS24, RNA in situ) PMID:20436479; (TS20, RNA in situ) PMID:20436479; 1 more
- Lhx2: (TS24, RNA in situ) PMID:20436479; (TS20, RNA in situ) PMID:20436479; 1 more
- Lhx5: (TS22, RNA in situ) PMID:20436479; (TS24, RNA in situ) PMID:20436479; 1 more
- Lhx6: (TS24, RNA in situ) PMID:20436479; (TS22, RNA in situ) PMID:20436479; 1 more
- Lhx8: (TS20, RNA in situ) PMID:20436479; (TS24, RNA in situ) PMID:20436479; 1 more
- Lhx9: (TS24, RNA in situ) PMID:20436479; (TS20, RNA in situ) PMID:28219675; 3 more
- Lmo3: (TS24, RNA in situ) PMID:20436479; (TS22, RNA in situ) PMID:20436479; 1 more
- Lrp4 (low density lipoprotein receptor-related protein 4): (TS23, RNA in situ) PMID:21267068
- Lsamp: (TS24, RNA in situ) PMID:20436479; (TS22, RNA in situ) PMID:20436479; 1 more
- Ltbp1: (TS20, RNA in situ) PMID:20436479; (TS24, RNA in situ) PMID:20436479; 1 more
- Ltbp3: (TS20, RNA in situ) PMID:20436479; (TS24, RNA in situ) PMID:20436479; 1 more
- Lypd1 (Ly6/Plaur domain containing 1): (TS23, RNA in situ) PMID:21267068
- Mageh1: (TS22, RNA in situ) PMID:20436479; (TS20, RNA in situ) PMID:20436479; 1 more
- Magel2: (TS20, RNA in situ) PMID:20436479; (TS22, RNA in situ) PMID:20436479; 1 more
- Mfng: (TS20, RNA in situ) PMID:20436479; (TS22, RNA in situ) PMID:20436479; 1 more
- Mir124-2hg: (TS20, RNA in situ) PMID:20436479; (TS24, RNA in situ) PMID:20436479; 1 more
- Mir9-2hg: (TS22, RNA in situ) PMID:20436479; (TS20, RNA in situ) PMID:20436479; 1 more
- Mmd2: (TS23, RNA in situ) PMID:21267068
- Mmp17: (TS23, RNA in situ) PMID:21267068
- Msx1: (TS20, RNA in situ) PMID:20436479; (TS22, RNA in situ) PMID:20436479; 1 more
- Msx2: (TS22, RNA in situ) PMID:20436479; (TS24, RNA in situ) PMID:20436479; 1 more
- Myo16: (TS23, RNA in situ) PMID:21267068
- Nap1l1: (TS22, RNA in situ) PMID:20436479; (TS20, RNA in situ) PMID:20436479; 1 more
- Nap1l5: (TS24, RNA in situ) PMID:20436479; (TS20, RNA in situ) PMID:20436479; 1 more
- Ncan: (TS20, RNA in situ) PMID:20436479; (TS22, RNA in situ) PMID:20436479; 1 more
- Ncoa1 (nuclear receptor coactivator 1): (TS22, RNA in situ) PMID:20436479; (TS20, RNA in situ) PMID:20436479; 1 more
- Ndnf (neuron-derived neurotrophic factor): (TS23, RNA in situ) PMID:21267068
- Nectin3: (TS22, RNA in situ) PMID:20436479; (TS24, RNA in situ) PMID:20436479; 1 more
- Nefl: (TS24, RNA in situ) PMID:20436479; (TS23, RNA in situ) PMID:21267068; 2 more
- Nek7 (NIMA (never in mitosis gene a)-related expressed kinase 7): (TS23, RNA in situ) PMID:21267068
- Neto2: (TS23, RNA in situ) PMID:21267068
- Neurog1: (TS22, RNA in situ) PMID:20436479; (TS20, RNA in situ) PMID:20436479; 1 more
- Neurog2: (TS21, RNA in situ) PMID:19618476; (TS23, RNA in situ) PMID:21267068; 1 more
- Nexmif: (TS20, RNA in situ) PMID:20436479; (TS22, RNA in situ) PMID:20436479; 1 more
- Nhlh2: (TS24, RNA in situ) PMID:20436479; (TS22, RNA in situ) PMID:20436479; 1 more
- Nin: (TS23, RNA in situ) PMID:21267068
- Nkx2-1: (TS22, RNA in situ) PMID:20436479; (TS20, RNA in situ) PMID:20436479; 1 more
- Nkx2-2: (TS24, RNA in situ) PMID:20436479; (TS22, RNA in situ) PMID:20436479; 1 more
- Nkx6-1: (TS20, RNA in situ) PMID:20436479; (TS22, RNA in situ) PMID:20436479; 1 more
- Nkx6-2: (TS24, RNA in situ) PMID:20436479; (TS22, RNA in situ) PMID:20436479; 1 more
- Nol3: (TS22, RNA in situ) PMID:20436479; (TS20, RNA in situ) PMID:20436479; 1 more
- Nos1: (TS20, RNA in situ) PMID:20436479; (TS24, RNA in situ) PMID:20436479; 1 more
- Nova1: (TS22, RNA in situ) PMID:20436479; (TS24, RNA in situ) PMID:20436479; 1 more
- Nr1d1: (TS22, RNA in situ) PMID:20436479; (TS24, RNA in situ) PMID:20436479; 1 more
- Nrg1: (TS20, RNA in situ) PMID:20436479; (TS22, RNA in situ) PMID:20436479; 1 more
- Nrip2: (TS24, RNA in situ) PMID:20436479; (TS22, RNA in situ) PMID:20436479; 1 more
- Nsmaf: (TS23, RNA in situ) PMID:21267068
- Ntn1: (TS22, RNA in situ) PMID:10908620; (TS21, RNA in situ) PMID:12421703
- Ntng2: (TS22, RNA in situ) PMID:20436479; (TS24, RNA in situ) PMID:20436479; 1 more
- Ntrk1: (TS20, RNA in situ) PMID:20436479; (TS24, RNA in situ) PMID:20436479; 1 more
- Ntrk3: (TS24, RNA in situ) PMID:20436479; (TS20, RNA in situ) PMID:20436479; 1 more
- Oprl1: (TS24, RNA in situ) PMID:20436479; (TS20, RNA in situ) PMID:20436479; 1 more
- Osbpl3: (TS23, RNA in situ) PMID:21267068
- Otp: (TS20, RNA in situ) PMID:20436479; (TS24, RNA in situ) PMID:20436479; 1 more
- Otx2: (TS22, RNA in situ) PMID:20436479; (TS20, RNA in situ) PMID:20436479; 1 more
- Pak3: (TS22, RNA in situ) PMID:20436479; (TS24, RNA in situ) PMID:20436479; 1 more
- Parm1 (prostate androgen-regulated mucin-like protein 1): (TS20, RNA in situ) PMID:20436479; (TS24, RNA in situ) PMID:20436479; 1 more
- Pbx1 (pre B cell leukemia homeobox 1): (TS20, RNA in situ) PMID:20436479; (TS22, RNA in situ) PMID:20436479; 1 more
- Pdzrn3: (TS23, RNA in situ) PMID:21267068
- Pdzrn4: (TS23, RNA in situ) PMID:21267068
- Per1: (TS20, RNA in situ) PMID:20436479; (TS24, RNA in situ) PMID:20436479; 1 more
- Pitx2 (paired-like homeodomain transcription factor 2): (TS22, RNA in situ) PMID:20436479; (TS24, RNA in situ) PMID:20436479; 1 more
- Plagl1: (TS20, RNA in situ) PMID:20436479; (TS22, RNA in situ) PMID:20436479; 1 more
- Plxna3 (plexin A3): (TS20, RNA in situ) PMID:20436479; (TS22, RNA in situ) PMID:20436479; 1 more
- Pomc: (TS24, RNA in situ) PMID:20436479; (TS22, RNA in situ) PMID:20436479; 1 more
- Pou2f2: (TS22, RNA in situ) PMID:20436479; (TS20, RNA in situ) PMID:20436479; 1 more
- Prmt6: (TS23, RNA in situ) PMID:21267068
- Prox1: (TS24, RNA in situ) PMID:20436479; (TS22, immunohistochemistry) PMID:17117441; 3 more
- Ptpru: (TS20, RNA in situ) PMID:20436479; (TS22, RNA in situ) PMID:20436479; 1 more
- Ramp3: (TS23, RNA in situ) PMID:21267068
- Rapgef3: (TS23, RNA in situ) PMID:21267068
- Rasgrf1: (TS24, RNA in situ) PMID:20436479; (TS22, RNA in situ) PMID:20436479; 1 more
- Rax: (TS20, RNA in situ) PMID:20436479; (TS24, RNA in situ) PMID:20436479; 1 more
- Rbp1: (TS23, RNA in situ) PMID:21267068
- Rbpms2: (TS20, RNA in situ) PMID:20436479; (TS24, RNA in situ) PMID:20436479; 1 more
- Rdh11: (TS24, RNA in situ) PMID:20436479; (TS20, RNA in situ) PMID:20436479; 1 more
- Rem2: (TS23, RNA in situ) PMID:21267068
- Rgs16: (TS23, RNA in situ) PMID:21267068
- Rmst: (TS24, RNA in situ) PMID:20436479; (TS22, RNA in situ) PMID:20436479; 1 more
- Rnf152: (TS24, RNA in situ) PMID:20436479; (TS20, RNA in situ) PMID:20436479; 1 more
- Rnf220: (TS23, RNA in situ) PMID:21267068
- Robo1: (TS20, RNA in situ) PMID:20436479; (TS22, RNA in situ) PMID:20436479; 1 more
- Robo2 (roundabout guidance receptor 2): (TS20, RNA in situ) PMID:28219675; (TS22, RNA in situ) PMID:28219675
- Robo3: (TS24, RNA in situ) PMID:20436479; (TS20, RNA in situ) PMID:20436479; 1 more
- Rora: (TS21, RNA in situ) PMID:12966220; (TS24, RNA in situ) PMID:20436479; 4 more
- Rorb: (TS22, RNA in situ) PMID:20436479; (TS24, RNA in situ) PMID:20436479; 1 more
- Rspo3: (TS23, RNA in situ) PMID:21267068
- Rufy3: (TS20, RNA in situ) PMID:20436479; (TS22, RNA in situ) PMID:20436479; 1 more
- Runx1t1: (TS23, RNA in situ) PMID:19618476; (TS20, RNA in situ) PMID:19618476; 1 more
- Samd5: (TS23, RNA in situ) PMID:21267068
- Scrt1: (TS20, RNA in situ) PMID:16773660
- Scrt2: (TS20, RNA in situ) PMID:16773660
- Sema4f: (TS24, RNA in situ) PMID:20436479; (TS20, RNA in situ) PMID:20436479; 1 more
- Sema5a: (TS24, RNA in situ) PMID:20436479; (TS22, RNA in situ) PMID:20436479; 1 more
- Sema6a: (TS24, RNA in situ) PMID:20436479; (TS21, RNA in situ) PMID:12421703; 2 more
- Sema6d: (TS20, RNA in situ) PMID:20436479; (TS22, RNA in situ) PMID:20436479; 1 more
- Sez6: (TS24, RNA in situ) PMID:20436479; (TS20, RNA in situ) PMID:20436479; 1 more
- Sfrp2: (TS22, RNA in situ) PMID:20436479; (TS24, RNA in situ) PMID:20436479; 1 more
- Sh2d4b: (TS23, RNA in situ) PMID:21267068
- Shcbp1: (TS24, RNA in situ) PMID:20436479; (TS22, RNA in situ) PMID:20436479; 1 more
- Sim1: (TS22, RNA in situ) PMID:20436479; (TS20, RNA in situ) PMID:20436479; 1 more
- Sipa1l1: (TS22, RNA in situ) PMID:20436479; (TS20, RNA in situ) PMID:20436479; 1 more
- Slc17a6 (solute carrier family 17 (sodium-dependent inorganic phosphate cotransporter), member 6): (TS22, RNA in situ) PMID:20436479; (TS20, RNA in situ) PMID:20436479; 1 more
- Slc6a7: (TS23, RNA in situ) PMID:21267068
- Slit2: (TS20, RNA in situ) PMID:20436479; (TS22, RNA in situ) PMID:20436479; 1 more
- Slitrk6: (TS23, RNA in situ) PMID:21267068
- Smad2: (TS20, immunohistochemistry) PMID:12799085
- Snhg11: (TS20, RNA in situ) PMID:20436479; (TS24, RNA in situ) PMID:20436479; 1 more
- Sorcs2: (TS23, RNA in situ) PMID:21267068
- Sox11: (TS22, RNA in situ) PMID:20436479; (TS24, RNA in situ) PMID:20436479; 1 more
- Sox14: (TS24, RNA in situ) PMID:20436479; (TS20, RNA in situ) PMID:20436479; 1 more
- Sox4: (TS24, RNA in situ) PMID:20436479; (TS20, RNA in situ) PMID:20436479; 1 more
- Spata13: (TS24, RNA in situ) PMID:20436479; (TS20, RNA in situ) PMID:20436479; 1 more
- Spc25: (TS22, RNA in situ) PMID:20436479; (TS20, RNA in situ) PMID:20436479; 1 more
- Spry2: (TS22, RNA in situ) PMID:20436479; (TS24, RNA in situ) PMID:20436479; 1 more
- Srf: (TS24, RNA in situ) PMID:20436479; (TS22, RNA in situ) PMID:20436479; 1 more
- Srgap2: (TS23, RNA in situ) PMID:21267068
- Ssbp2: (TS20, RNA in situ) PMID:20436479; (TS24, RNA in situ) PMID:20436479; 1 more
- Syt13: (TS23, RNA in situ) PMID:21267068
- Tars3: (TS23, RNA in situ) PMID:21267068
- Tbx19: (TS22, RNA in situ) PMID:20436479; (TS24, RNA in situ) PMID:20436479; 1 more
- Tbx2: (TS22, RNA in situ) PMID:20436479; (TS24, RNA in situ) PMID:20436479; 1 more
- Tcf19: (TS24, RNA in situ) PMID:20436479; (TS20, RNA in situ) PMID:20436479; 1 more
- Tcf7l2: (TS20, RNA in situ) PMID:28219675
- Tenm2: (TS22, RNA in situ) PMID:20436479; (TS20, RNA in situ) PMID:20436479; 1 more
- Tgfbr1: (TS20, RNA in situ) PMID:20436479; (TS22, RNA in situ) PMID:20436479; 1 more
- Thbs1: (TS22, RNA in situ) PMID:20436479; (TS20, RNA in situ) PMID:20436479; 1 more
- Thrsp (thyroid hormone responsive): (TS24, RNA in situ) PMID:20436479; (TS20, RNA in situ) PMID:20436479; 1 more
- Thsd4: (TS22, RNA in situ) PMID:20436479; (TS24, RNA in situ) PMID:20436479; 1 more
- Tmcc3: (TS20, RNA in situ) PMID:20436479; (TS24, RNA in situ) PMID:20436479; 1 more
- Tmem132a: (TS23, RNA in situ) PMID:21267068
- Tmem150c: (TS23, RNA in situ) PMID:21267068
- Tmem151a: (TS24, RNA in situ) PMID:20436479; (TS22, RNA in situ) PMID:20436479; 1 more
- Tmsb10: (TS20, RNA in situ) PMID:8925915
- Tom1l1: (TS23, RNA in situ) PMID:21267068
- Tpbg: (TS23, RNA in situ) PMID:21267068
- Trim9: (TS23, RNA in situ) PMID:21267068
- Trip6: (TS24, RNA in situ) PMID:20436479; (TS20, RNA in situ) PMID:20436479; 1 more
- Trp53inp1: (TS24, RNA in situ) PMID:20436479; (TS20, RNA in situ) PMID:20436479; 1 more
- Tsc22d1: (TS24, RNA in situ) PMID:20436479; (TS20, RNA in situ) PMID:20436479; 1 more
- Tsr3: (TS24, RNA in situ) PMID:20436479; (TS22, RNA in situ) PMID:20436479; 1 more
- Vav2: (TS23, RNA in situ) PMID:21267068
- Vax1 (ventral anterior homeobox 1): (TS20, RNA in situ) PMID:20436479; (TS24, RNA in situ) PMID:20436479; 1 more
- Vegfc: (TS23, RNA in situ) PMID:21267068
- Vim: (TS20, RNA in situ) PMID:20436479; (TS22, RNA in situ) PMID:20436479; 1 more
- Wif1: (TS20, RNA in situ) PMID:20436479; (TS24, RNA in situ) PMID:20436479; 1 more
- Wnt3a: (TS24, RNA in situ) PMID:20436479; (TS22, RNA in situ) PMID:20436479; 1 more
- Wnt7a: (TS24, RNA in situ) PMID:20436479; (TS20, RNA in situ) PMID:20436479; 1 more
- Wnt7b: (TS20, RNA in situ) PMID:20436479; (TS24, RNA in situ) PMID:20436479; 1 more
- Wnt9a: (TS22, RNA in situ) PMID:20436479; (TS20, RNA in situ) PMID:20436479; 1 more
- Ypel2: (TS22, RNA in situ) PMID:20436479; (TS20, RNA in situ) PMID:20436479; 1 more
- Ypel4: (TS22, RNA in situ) PMID:20436479; (TS24, RNA in situ) PMID:20436479; 1 more
- Zfp445 (zinc finger protein 445): (TS20, RNA in situ) PMID:20436479; (TS22, RNA in situ) PMID:20436479; 1 more
- Zfp462: (TS22, RNA in situ) PMID:20436479; (TS20, RNA in situ) PMID:20436479; 1 more
- Zfta: (TS20, RNA in situ) PMID:20436479; (TS22, RNA in situ) PMID:20436479; 1 more
- Zic1: (TS23, RNA in situ) PMID:21267068
- Zic2 (zinc finger protein of the cerebellum 2): (TS24, RNA in situ) PMID:20436479; (TS22, RNA in situ) PMID:20436479; 1 more
- Zic3 (zinc finger protein of the cerebellum 3): (TS20, RNA in situ) PMID:20436479; (TS24, RNA in situ) PMID:20436479; 1 more
- Zswim6: (TS20, RNA in situ) PMID:20436479; (TS24, RNA in situ) PMID:20436479; 1 more
